ZNF441 (zinc finger protein 441)
Homo sapiens, ChEA3 tissue library, other lower GI

Content: genes co-expressed with the factor in samples of this tissue

Co-expressed genes (300):
ALG10B, ZNF17, ZNF736, PTAR1, TRIM33, CEP85L, RNF138, ZMYM2, ZNF780B, MARCHF7, DNAJB14, LTN1, CBR4, SMC6, TAS2R14, ZNF107, KANSL1L, ZNF254, ZNF510, TASOR, ZBTB41, ZFYVE16, UBE3A, ZBTB44, TMEM106B,
HACE1, PUS7L, CHML, SNX14, ATF2, TAS2R20, RBM26, MON2, EFCAB7, PTPN4, ASB4, CLOCK, RBAK, GGNBP1, USP45, UBA6, G2E3, TENT2, RC3H1, ZNF354C, ZNF721, CDH12P2, TRIM23, SMARCAD1, PPIP5K2,
PCNX4, ANGEL2, NHLRC2, ZNF12, MATR3, BCLAF1, PTBP2, CASD1, N4BP2L2, ZNF678, PDE6C, SLC35A5, SNX13, SMAD4, GNPDA2, DIS3, RANBP2, MIB1, CAPN7, HECTD2, PHC3, ZBTB11, CHIC1, MAP4K3, LECT2,
IPO11, FBXO3, ZNF654, CRYZP1, ZNF638, AKAP11, OR11A1, TIGD7, POT1, RBM12B, ZNF37BP, NUFIP2, ETAA1, MFN1, CHD1, AEBP2, ZNF680, ZDHHC17, VPS54, MINDY3, ZMYM1, ZNF75D, MAP3K2, ZNF484, XPO4,
OXR1, BRWD1, SP3, GABPA, MFAP3, KATNAL1, EFCAB13, PFN1P2, YTHDC2, PPM1L, ZNF207, KLHL7, ZNF443, KRR1P1, RPRD1A, DZIP3, MANEA, XPO1, GPBP1, CLK4, CPSF6, MTX3, MED13, RASA1, SCAF11,
MYSM1, INTS2, HAUS6, RCHY1, ZPBP2, PIAS2, ZNF782, ZNF33A, USP37, BRAF, NEDD1, RUFY2, NUP58, MBTD1, ZNF84, ZNF180, ZFP28, ZNF709, GPR180, ZNF624, ZBTB33, DCUN1D1, ZBTB1, AACSP1, HTRA4,
ZNF644, SCFD1, USP33, LATS1, SMAD5, GEN1, MKLN1, TUBE1, CEP120, TEX35, FHIP2A, RC3H2, ZDHHC21, AC007000.10, RICTOR, CARF, KLHL28, SENP6, ZNF420, ELMOD2, ZNF184, ZNF24, G3BP1, PRMT3, AL596220.1,
ATAD2B, PIK3C3, HCFC2, DMTF1, ZNF493, LNPEP, RASA2, OSBPL8, TOP2B, LRRC40, RSPRY1, SOCS4, SLC25A40, TMEM168, PCMTD1, TRAPPC13, APPL1, WDR36, ZNF655, PRKD3, TIA1, ABCA11P, ZNF41, ZNF25, PAN3,
BNIP3P26, RFX3, BRWD3, NUDT13, ZNF37A, PLEKHA8, FBXO11, KRABD5, AGPS, E2F5, CCNJ, PIGN, THOC1, ZNF117, ZNF181, LARP4, DGKH, RMP64, RANBP6, TRNT1, SUV39H2, HNRNPU, PAXBP1, KLHL9, ZFAND4,
ATRX, FBXO30, ERGIC2, ICE2, MSL2, UBR3, CHUK, DPY19L2P1, SF3B1, FEZ2, TRAPPC6B, ERI1, RPE, APLF, RBM27, PPM1A, ZNF780A, STAG2, ZFP62, INSL4, FBXL3, MIER1, FAM13B, CCNC, ZFP1,
LEMD3, NCBP1, FANCM, BNIP2, ZNF248, RB1CC1, POLI, TMED8, MAP4K5, ZNF112, ZYG11B, DDX6, ZNF148, MAP3K7, PAPOLA, RPS6KB1, EPM2AIP1, DDX17, FAM185BP, WDR35, USPL1, ADAM22, BROX, KATNBL1, SMARCA5,
ZBTB37, LIN54, ZNF28, ZNF300, YOD1, MAP3K1, SFPQ, DCAF17, FASTKD2, AFF4, CARNMT1, ZNF81, SP4, PPP6R3, CRBN, CREB1, RCOR3, FBXL4, ATP11C, RNF139, HLTF, SPAG9, SOS1, UBA5, ATAD1
